Disease: mega-corpus-callosum syndrome with cerebellar hypoplasia and cortical malformations
Species: Rattus norvegicus
Database: Alliance of Genome Resources disease annotations
Description: A syndromic intellectual disability characterized by global developmental delay, impaired intellectual development, and characteristic brain abnormalities that has material basis in heterozygous mutation in the MAST1 gene on chromosome 19p13.13.
Identifier: DOID:0111403
Synonyms: MAST1-RELATED CONDITION; MCCCHCM
Parent terms: is a autosomal dominant disease; is a syndromic intellectual disability
Evidence codes: IEA electronic annotation

Associated genes (1):
- Mast1 (microtubule associated serine/threonine kinase 1): implicated via orthology, IEA based on MAST1 (Hsa), Mast1 (Mmu)
